YmfT iModulon
Escherichia coli K-12 MG1655, iModulonDB, dataset precise815

Category: Unknown
Method: independent component analysis of an RNA expression compendium
Expression variance explained: 0.11%

Member genes:
- fur (b0683): DNA-binding transcriptional dual regulator Fur [Transcription]
- sulA (b0958): cell division inhibitor SulA [Cell cycle control, cell division, chromosome partitioning]
- intE (b1140): e14 prophage; putative integrase [Replication, recombination and repair]
- xisE (b1141): e14 prophage; putative excisionase [Function unknown]
- ymfH (b1142): e14 prophage; protein YmfH
- ymfJ (b1144): e14 prophage; protein YmfJ
- ymfT (b1146): e14 prophage; putative DNA-binding transcriptional regulator YmfT [Transcription]
- ymfL (b1147): e14 prophage; uncharacterized protein YmfL
- ymfM (b1148): e14 prophage; protein YmfM
- ymfN (b1149): e14 prophage; chimeric replication protein/phage terminase YmfN [Transcription]
- beeE (b1151): e14 prophage; putative protein BeeE [Function unknown]
- jayE (b1152): e14 prophage; putative protein JayE [Function unknown]
- ymfQ (b1153): e14 prophage; conserved protein YmfQ [Function unknown]
- stfE (b1157): e14 prophage; putative side tail fiber protein fragment [Function unknown]
- icdC (b4519): protein IcdC [Energy production and conversion]
- recN (b2616): DNA repair protein RecN [Replication, recombination and repair]
